VEGFR2 mediated cell proliferation
Homo sapiens, miEAA, miRPathDB Reactome mature

microRNAs (30):
hsa-miR-126-3p, hsa-miR-1268a, hsa-miR-1268b, hsa-miR-181a-5p, hsa-miR-199a-3p, hsa-miR-200b-3p, hsa-miR-200c-3p, hsa-miR-203a-3p, hsa-miR-206, hsa-miR-296-5p, hsa-miR-3143, hsa-miR-369-3p, hsa-miR-429, hsa-miR-4639-5p, hsa-miR-518d-5p, hsa-miR-518e-5p, hsa-miR-518f-5p, hsa-miR-519a-5p, hsa-miR-519b-5p, hsa-miR-519c-5p, hsa-miR-520c-5p, hsa-miR-520g-5p, hsa-miR-522-5p, hsa-miR-523-5p, hsa-miR-543,
hsa-miR-585-3p, hsa-miR-654-3p, hsa-miR-8068, hsa-miR-92a-3p, hsa-miR-96-5p
